Transcription factor: TET2 (tet methylcytosine dioxygenase 2)
Species: Homo sapiens
Database: ChEA3 tissue library, brain
Content: genes co-expressed with the factor in samples of this tissue

Co-expressed genes (300):
TIGD1 FSIP2 FAM241A RPAP2 FRK MIPOL1 ASTN2 BLOC1S6 CFAP69 KYNU WDPCP ZNF471 ERVW-1 AL023806.1 KMT2C ZSCAN30 CCDC125 ALMS1 ATP9B ANKRD36C ZNF292 RDH16 GADL1 ZC3H11D TTC3
ACSM2A HTN1 PCDHA4 BAZ2B SFT2D2 NOPCHAP1 VPS13B ODF2L ADAM32 ZNF638 CHD9 KCNE4 XAF1 CLN5 RP11-749H20.3 TMEM212 SCN3A CTD-2554C21.2 CYSLTR1 PUS7L CEP170 TMEM182 B4GALNT2 KLRD1 PCM1
SULT1B1 MYLK3 CFLAR AKR1B15 FBXO15 MORC4 DNAJC10 ANKRD36 FAM228B ARHGAP15 INTU TTN ASB3 BIRC6 TPH2 ZNF460 TANC2 TMEM45A NSD3 AP002962.1 KIAA1328 FNBP1L REV3L SBF2 KPNA5
EPPIN FCRL5 FMO5 SHISA9 DOCK7 APOL4 AC008072.1 RP11-536C10.3 KIDINS220 PPIP5K2 BMS1P1 GALR1 SPATA6L SHC4 CPLANE1 OLA1P3 TBC1D8B ACOT11 REL SMG1 CPN2 CCDC88A NEDD4 PARP15 REXO1L1P
SPTLC3 TP53BP1 TRAPPC3L POTEC SZT2 ROBO2 ZMYM2 ABCC9 DYNAP RP11-484L7.2 C4BPB HELB RASEF HTN3 ALPK1 TCAF2 DELEC1 ANKRD36BP2 MACF1 JMJD1C SOD2 ZNF91 ZBTB37 CSPG4P12 ADAMTSL3
RFX3 MED23 LDHAL6CP ORC4 MED13 TAOK1 TECRL OPHN1 SETBP1 IGFL4 SMCHD1 RP11-124L9.2 FRYL TNRC6B ATP10B TRPS1 ZNF532 AP000769.1 CHD2 SRD5A1 KDM5A PGAP1 ZNF445 ASB4 UBR5
HTRA4 ABCA9 PBX1 MBD5 CYP3A5 PHIP RP11-153M7.3 AKAP13 CYB5R4 MEIS2 AGO3 NAV3 SHPRH SACS USP33 ZNF562 ANKRD36B HELZ FER KMT2E PHC3 CAPS2 EFCAB6 GPATCH2L PLEKHA5
XKR4 OGA USP34 MIB1 SLC22A25 CLASP1 UBN2 TOGARAM2 TOP2B NBEA CCDC90B CCDC169 CCDC144A ZNF518A SLFN12L NXNL2 RAPGEF6 KLF8 ANKRD20A19P TBC1D32 WDFY3 ATXN3 ZNF462 DDX6 TCF4
SMG1P1 CCDC14 PDE4D DNM1P51 ARID1B TEX35 SNX18P3 MAGI1 ZNF37A RIMKLB RP11-453N18.1 SMG1P3 EFCAB3 RP11-455G16.1 KIAA1549 ZNF736 GOLGB1 NF1 EPB41L4A MAGI2 HLA-L ZNF519 MCTP2 DST UBE3A
CFAP54 ZNF670-ZNF695 AFDN EYS LINC02898 ZNF117 ATM RP1-76C18.1 UGGT2 SCAF8 VPS13C ZSWIM6 FNTA KMT2A RGPD5 LCOR ZNF644 LCLAT1 PNISR NPAP1 CCDC30 ZNF451 NREP TFPI CCDC122
ABCA6 ACSM2B ZBTB10 SREK1 HAPSTR1 HLA-DQA1 MAB21L3 PTPRG RP11-568K15.1 RALGAPA1 WSB1 CCDC171 POGZ SLC44A5 XRN1 ANKLE1 SLC4A8 ZNF480 PATE4 DMD ANKRD17 SSBP2 TBCK KLHL24 OPRM1
SPAG9 MAP1B GRIP1 CEP85L DAAM1 ZNF621 ADH4 CCSER1 RP11-526A4.1 MGA RFX7 SNTG1 WTIP RANBP17 C8orf34 CEP350 RP11-9J18.1 ALG10B LST1 ANKRD10 ABO CCDC144CP EFHC1 HERC1 ZNF286A
